Transcription factor: ANKRD1 (ankyrin repeat domain 1)
Species: Homo sapiens
Database: TFLink, small-scale evidence

Targets (1):
- NPPA (natriuretic peptide A): inferred by curator [TRRUST]; PMID 29087512, 18273862
